mitochondrial DNA depletion syndrome 15
Xenopus laevis, Alliance of Genome Resources disease annotations

A mitochondrial DNA depletion syndrome that is characterized by severe intrauterine growth restriction, neonatal-onset hypoglycemia and liver dysfunction, mitochondrial DNA depletion in liver and skeletal muscle, and abnormal mitochondrial morphology observed in skeletal muscle and has material basis in homozygous mutation in the TFAM gene on chromosome 10q21.

Identifier: DOID:0080337
Synonyms: mitochondrial DNA depletion syndrome 15 (hepatocerebral type); MTDPS15; TFAM-related condition
Parent terms: is a autosomal recessive disease; is a mitochondrial DNA depletion syndrome; is a hepatic encephalopathy; is a mitochondrial myopathy
Evidence codes: IEA electronic annotation

Associated genes (2):
- tfam.L (transcription factor A, mitochondrial L homeolog): implicated via orthology, IEA based on TFAM (Hsa)
- tfam.S (transcription factor A, mitochondrial S homeolog): implicated via orthology, IEA based on TFAM (Hsa)
